# Mtf2

Organism: Mus musculus
Source: miEAA, NPInter mature

microRNAs (16):
- mmu-miR-132-3p
- mmu-miR-15a-5p
- mmu-miR-181d-5p
- mmu-miR-188-3p
- mmu-miR-195a-5p
- mmu-miR-212-3p
- mmu-miR-290a-3p
- mmu-miR-292a-3p
- mmu-miR-293-3p
- mmu-miR-30c-5p
- mmu-miR-322-3p
- mmu-miR-455-3p
- mmu-miR-466g
- mmu-miR-532-3p
- mmu-miR-6353
- mmu-miR-883b-3p
